# MYB-21317192-ERMYB-MOUSE

Organism: Mus musculus (genes given as human orthologs)
Source: Harmonizome dataset ChEA Transcription Factor Binding Site Profiles
Set type: transcription factor binding site profile
Association: gene-transcription factor binding site profile associations from low-throughput or high-throughput transcription factor functional studies
Measurement: association by data aggregation

Genes (903):
ABCC4, ABCD2, ABHD11, ABHD14A, ABHD5, ACAD9, ACBD6, ACLY, ACOT7, ACSL1, ACTN4, ACVR1B, ADAM3A, ADCY9, ADGRE5, ADGRG3, ADIPOR2, ADORA2B, ADSS1, AFDN, AGL, AGPS, AHCYL2, ALAS1, ALCAM,
ALDH3A2, ALOX5AP, AMDHD2, AMIGO2, AMMECR1L, AMPD3, ANAPC1, ANKRD13A, ANKRD28, ANKS1A, ANLN, ANP32A, ANP32E, AOAH, AP3S1, APAF1, APBB1IP, APPL1, APRT, AQP11, ARFGAP3, ARHGAP15, ARHGAP24, ARHGAP39, ARHGEF10L,
ARHGEF28, ARID1A, ARRB1, ARSB, ASB3, ASNSD1, ATE1, ATG9B, ATP10D, ATP6V1A, ATP6V1C1, ATXN10, B3GALT1, B3GNT7, B4GALNT1, B4GALT1, B4GALT6, B9D2, BACE1, BACH1, BAG3, BAG5, BANK1, BAZ1A, BBS2,
BCL11B, BCL2, BCL2L11, BCL2L13, BCL6, BCR, BID, BLM, BLOC1S2, BLVRB, BMP2K, BORCS6, BRDT, BRPF1, BTBD9, BTD, BTG1, BUD13, C1orf174, C21orf91, C2orf68, C4orf46, CA4, CALM1, CALM2,
CALM3, CAP1, CAPN2, CASP3, CASP8, CATSPERG, CAVIN1, CCDC158, CCDC28B, CCDC57, CCL5, CCND3, CCP110, CD24, CD274, CD33, CD69, CD84, CD93, CDC37L1, CDC42EP3, CDC5L, CDCA4, CDCA7L, CDK19,
CDK5R1, CDK6, CDYL2, CEACAM1, CEBPB, CELF2, CENPP, CEP78, CEP85, CHCHD7, CHD7, CHD9, CIAPIN1, CIART, CIPC, CITED2, CLDN11, CLEC10A, CLEC4D, CLIC4, CLIP2, CLRN3, CLUH, CMTM7, CNTF,
COIL, COLGALT1, COP1, COQ2, COQ9, COX18, CPED1, CPN1, CR1L, CRLF3, CSF1, CSNK1E, CTSG, CTSK, CXCR4, CYB561A3, CYB5A, DAAM1, DAB2IP, DACH1, DAGLB, DAZAP1, DCK, DCLRE1B, DDIT3,
DDX11, DEDD2, DEF6, DEGS1, DGKG, DHRS11, DIABLO, DIO2, DIP2C, DNAJB9, DNAJC21, DNMBP, DOCK11, DOK3, DRAM2, DTNBP1, DTX4, DTYMK, DUSP1, DUSP16, DUSP6, DUT, DYNLT1, EDC4, EEA1,
EEF2K, EEIG2, EGLN1, EGLN3, EIF1AX, EIF2S2, EIF3L, EIF4E3, ELANE, ELAVL2, ELOVL5, EMILIN2, EMP1, EMP3, ENTPD4, EP400, ERCC3, ERGIC2, ESD, ETFB, ETV5, EVPL, EXOSC6, EXTL2, FAAP100,
FAM110A, FAM110C, FAM169BP, FAM20C, FAM241A, FAM3C, FAS, FBXO28, FBXO33, FBXO4, FBXO9, FGD2, FGD4, FGR, FHOD1, FKBP5, FLNA, FLOT1, FMNL1, FMO5, FNBP1L, FNDC3B, FOXO3, FRMD6, FRRS1,
FRS2, FUT8, FXR1, FXYD5, G3BP1, G6PC3, GABBR1, GAPT, GATA3, GBE1, GCLM, GCNT2, GFI1, GFI1B, GFPT2, GHR, GLIPR1, GLIPR2, GLRX, GNAI2, GNG10, GNG12, GNL3, GNPTAB, GPCPD1,
GPN3, GPR107, GPR160, GPR65, GPT2, GPX4, GRB14, GRHPR, GRIA3, GRIPAP1, GSDME, GSN, GSTM1, GSTO1, GSTT4, GTF3C4, GTF3C6, GTPBP4, GTSF1, GTSF1L, GUCD1, GZF1, H2AX, HAAO, HAPSTR1,
HBP1, HCAR2, HDAC4, HDC, HEBP1, HELB, HM13, HMGB1, HMGXB3, HNRNPLL, HOMER1, HP1BP3, HPCAL1, HSD11B1, HSD17B11, HSP90AA1, HSPA2, HSPA8, HSPH1, ICAM2, ID1, IDH1, IER3, IFFO2, IFI30,
IFNGR1, IFNGR2, IGF1R, IKZF1, IL12A, IL12RB2, IL13RA1, IL15RA, IL17RA, IL1R2, IL1RAP, IL31RA, IL33, IL6R, ILF3, IMPDH1, ING4, IQSEC1, IRF1, IRF2, IRGC, IRGM, ITCH, ITGA4, ITGAL,
ITPR1, JAK2, JAML, JAZF1, JDP2, JOSD1, JUNB, KAT6B, KATNAL1, KCNAB2, KCTD1, KCTD12, KIF13B, KIFBP, KLF13, KLF3, KLF5, KLF6, KLF7, KLF9, KLHDC4, KLHL25, KLK10, KMT5A, KNOP1,
KYAT1, L3MBTL2, LACC1, LARP1, LBR, LCP1, LCP2, LFNG, LGALS8, LHFPL2, LILRB3, LILRB4, LIMK1, LMBR1, LMNA, LOC81691, LPIN1, LPIN2, LPP, LRP4, LRRC75B, LRRC8D, LRRFIP1, LRRK2, LYAR,
LYPD6B, LYSET, MACROH2A1, MALT1, MAML2, MAN2A1, MAP1LC3B, MAP2K3, MAP3K3, MAP4K4, MAP6, MAP7, MAPK3, MAPKAPK3, MARCHF1, MARCHF6, MARCHF8, MAT2A, MATCAP2, MBP, MCEMP1, MCF2L, MCL1, MCM6, MCPH1,
MCUB, MDN1, MED26, MED7, MEGF10, MEN1, METAP2, METTL6, METTL8, MFAP3L, MFSD6, MGAT4A, MGAT5, MGLL, MGST2, MICAL1, MICALL1, MIDN, MIGA1, MIMS1, MINDY1, MITF, MKI67, MKNK2, MKRN1,
MOCOS, MOCS2, MORC2, MOSPD1, MPO, MPP1, MREG, MRPL12, MRPL45, MRPS35, MRPS6, MRTFA, MS4A3, MSH6, MTERF1, MTFR1L, MTHFD1L, MUC13, MUM1, MXI1, MYC, MYH9, MYL12B, MYO1D, MYO1F,
MYO9B, N4BP1, NAA25, NADK, NAP1L4, NASP, NAV1, NCAPD3, NCF2, NDEL1, NDUFAF3, NDUFAF4, NDUFS7, NEAT1, NEDD9, NEK8, NEU1, NFATC1, NFE2, NFIC, NFIL3, NFKB1, NFKBID, NFKBIZ, NHSL3,
NIN, NKRF, NOAZFP, NOCT, NOD1, NOS2, NOSTRIN, NOTCH1, NREP, NSD2, NSMCE2, NT5DC2, NT5E, NUB1, NUDC, NUDT21, NUDT4, NUP205, NUP210, OLA1, OLFML2B, OSBPL2, OSBPL9, OSM, OSTF1,
OTUD4, OXR1, P2RX3, P2RY1, PA2G4, PABPC1, PABPC1L, PAFAH2, PALM, PAM16, PAPSS2, PARP8, PBX4, PCGF5, PCP4L1, PCYOX1L, PDCD4, PDE10A, PDE6D, PDK1, PECAM1, PEF1, PEX10, PEX2, PFKL,
PFKP, PFN2, PGBDF, PGCKA1, PHLDA1, PI16, PIK3C3, PIK3CB, PIK3IP1, PIP4P2, PIP5K1B, PITPNA, PKN1, PKP4, PLA2G12A, PLAC8, PLAUR, PLCG2, PLCL2, PLD1, PLEK, PLEKHA2, PLEKHB1, PLEKHB2, PLEKHF2,
PLEKHM2, PLEKHO2, PLET1, PLGRKT, PLIN2, PLP2, PLPP5, PLSCR1, PLXDC1, PMP22, PNPLA8, POC1A, POLG, POLR1E, POLR2I, POMGNT2, POR, PPARD, PPFIBP1, PPID, PPM1H, PPP1R12A, PPP1R14C, PPP3CA, PPP6R1,
PRAM1, PRDM2, PREX1, PRG3, PRKAB1, PRKCH, PRNP, PRORP, PRPF19, PRPS1, PRPS1L1, PRUNE1, PSEN2, PSMG1, PSTPIP2, PTBP1, PTCH1, PTER, PTGS1, PTK2B, PTPN1, PTPN12, PTPN6, PTRH2, PXYLP1,
PYGL, QARS, QRSL1, RAB11FIP5, RAB1A, RAB27A, RAB37, RAB3D, RAB3GAP2, RAB8A, RAB8B, RAC1, RAD51B, RAD54B, RAF1, RALBP1, RAMP1, RANBP2, RANBP9, RAP1B, RAP1GAP, RAPGEF1, RASGRP2, RBBP7, RBFOX2,
RBM38, RBM43, RBMS1, RELT, RETREG2, RFX2, RFX5, RGL1, RHBDD2, RHBDF2, RHOB, RHOG, RHOJ, RHOU, RILPL2, RIOX1, RIPOR1, RIT1, RMND5B, RND3, RNF181, RNF7, RPIA, RPL31, RPTOR,
RRAGC, RREB1, RRM2, RSAD2, RSU1, RTN4, RUNX1, S100A10, SAMD9L, SAMHD1, SAMSN1, SAP130, SAV1, SCARB1, SCHIP1, SDCBP, SEC14L1, SEC24B, SELL, SELP, SEMA3C, SEMA4B, SERBP1, SERPINB2, SERPINB6,
SERTAD1, SERTAD2, SET, SETX, SGK1, SGMS2, SH2B1, SH3KBP1, SHISA2, SHROOM2, SIPA1L1, SIRAL1, SIRPA, SKP1, SLC20A2, SLC22A4, SLC24A3, SLC25A24, SLC25A26, SLC25A33, SLC25A37, SLC25A39, SLC27A3, SLC29A1, SLC29A2,
SLC2A9, SLC35C1, SLC38A12, SLC38A2, SLC39A8, SLC46A1, SLC68A1, SLC7A11, SLC7A5, SLC7A6, SLMAP, SLPI, SLTM, SMAP2, SMC3, SMOX, SMURF1, SNRPF, SNTB2, SNX10, SNX11, SNX24, SNX25, SNX9, SOCS2,
SORT1, SPATA13, SPECC1, SPI1, SPIDR, SPINDOC, SPMAP2L, SQOR, SQSTM1, SRD5A3, SRGN, SRM, SRP68, SRPK2, SSNA1, SSR1, SSR2, ST7, ST8SIA4, STAB1, STAC2, STAP1, STAT1, STBD1, STC2,
STK17B, STK24, STK3, STRBP, STXBP5, SUB1, SUCO, SUMO3, SUN2, SUPV3L1, SVIL, SWAP70, SYNJ2, TAB2, TACC1, TADA3, TBC1D1, TBC1D22A, TBC1D23, TBC1D9B, TBL1X, TBL2, TBXAS1, TCF4, TCF7,
TCF7L2, TCP1, TDRD3, TEC, TENT5A, TESMIN, TEX2, TFEC, THBD, THBS1, THOC5, TIAL1, TIMM21, TIMM9, TK1, TLE6, TMEM107, TMEM108, TMEM120A, TMEM154, TMEM229B, TMEM39A, TMEM52B, TMEM63A, TMEM97,
TMSB10, TMX4, TNFAIP8, TNFRSF1B, TNS3, TOB1, TOB2, TP53INP2, TPCN2, TRAF1, TRAFD1, TREML1, TRIM27, TRIM45, TRIO, TRMT10A, TRMT112, TRPV2, TSC22D2, TSEN2, TSHR, TTC39B, TTC9C, TTPAL, TULP4,
U2SURP, UBA5, UBE2G1, UBE2H, UBE3D, UBL3, UBXN8, UCK2, ULK2, UMPS, UNK, USP2, USP32, USP6NL, USP8, UTP25, VAMP3, VAMP5, VAMP8, VCAM1, VCAN, VCL, VDAC1, VGLL4, VOPP1,
VRK1, WASF2, WIPF1, WIPI1, WSB1, XBP1, XDH, XPR1, ZBED4, ZBTB44, ZBTB8A, ZDHHC20, ZDHHC6, ZEB2, ZFAND6, ZFP1, ZFP36, ZFP36L1, ZFYVE27, ZGRF1, ZNF106, ZNF274, ZNF281, ZNF608, ZNF688,
ZNFX1, ZRANB2, ZYX

Study: PMID:21317192
